Bacterial infection NOS
Homo sapiens, Enrichr library PheWeb 2019

Set type: genes mapped to variants associated with a trait
Resource: http://pheweb.sph.umich.edu/

Genes (21):
- AC016251.1
- ACTR3 (actin related protein 3)
- ADGRA3 (adhesion G protein-coupled receptor A3)
- CHKA (choline kinase alpha)
- FAM174B (family with sequence similarity 174 member B)
- FOXA2 (forkhead box A2)
- GPC6 (glypican 6)
- HSPB3 (heat shock protein family B (small) member 3)
- ID2 (inhibitor of DNA binding 2)
- IFT38 (intraflagellar transport 38)
- ITK (IL2 inducible T cell kinase)
- LINC01550 (long independently transcribed non-coding RNA 1550)
- MAFB (MAF bZIP transcription factor B)
- MED7 (mediator complex subunit 7)
- OTX2 (orthodenticle homeobox 2)
- PARP11 (poly(ADP-ribose) polymerase family member 11)
- PTPRD (protein tyrosine phosphatase receptor type D)
- RP11-204N11.1
- SGCZ (sarcoglycan zeta)
- SNX18 (sorting nexin 18)
- ZFPM2 (zinc finger protein, FOG family member 2)
